Organism: Mus musculus
Source: miEAA, GO Annotations indirect mature

microRNAs (35):
mmu-miR-1943-5p mmu-miR-34b-5p mmu-miR-466l-5p mmu-miR-466i-5p mmu-miR-149-5p mmu-miR-582-5p mmu-miR-883a-3p mmu-miR-425-5p mmu-miR-883b-3p mmu-miR-362-5p mmu-miR-467f mmu-miR-7b-5p mmu-miR-17-5p mmu-miR-185-5p mmu-miR-466d-5p mmu-miR-223-3p mmu-miR-882 mmu-miR-669m-3p mmu-miR-30e-5p mmu-miR-3105-5p mmu-miR-15a-5p mmu-miR-684 mmu-miR-362-3p mmu-miR-9-5p mmu-miR-590-3p
mmu-miR-329-3p mmu-miR-541-5p mmu-miR-466i-3p mmu-miR-466k mmu-miR-301b-3p mmu-miR-3473a mmu-let-7b-5p mmu-miR-297a-5p mmu-miR-340-5p mmu-miR-5101

microRNA set: positive regulation of voltage-gated potassium channel activity (GO:1903818)
